Organism: Homo sapiens
Source: DisGeNET, curated associations
Class: Sign or Symptom

Associated genes (6):
- ATXN7 (ataxin 7): score 0.30; CTD; 1 papers
- TTPA (alpha tocopherol transfer protein): score 0.30; CTD; 1 papers
- CLN6 (CLN6 transmembrane ER protein): score 0.30; CTD; 1 papers
- TSEN34 (tRNA splicing endonuclease subunit 34): score 0.30; CTD; 1 papers
- TSEN2 (tRNA splicing endonuclease subunit 2): score 0.30; CTD; 1 papers
- TSEN54 (tRNA splicing endonuclease subunit 54): score 0.30; CTD; 1 papers

Disease: Metamorphopsia
UMLS: C0271185
